HO-1-u-1
Homo sapiens, Enrichr library DepMap CRISPR GeneDependency CellLines 2023

Set type: genes whose CRISPR knockout reduces the fitness of a cancer cell line
Resource: https://depmap.org/

Genes (481):
AARS2 ABHD17A ADSS2 AHCYL1 AIFM1 AKTIP ALG10B ANKRD11 ANKRD49 AQP7 ARHGAP11A ARHGAP21 ARHGDIA ARHGEF7 ARL6IP6 ARPP19 ARTN ASCC3 ATOX1 ATP1B3 ATP23 ATP2B1 ATP5MC1 ATP5MG ATP5MGL
ATP5PO ATP6V0E1 BAG5 BAIAP2 BARD1 BBLN BCS1L BET1 BOLA3 BRAP BRMS1 C18ORF21 C1QBP C1QTNF1 CACNB3 CAD CAND1 CARD14 CARM1 CASTOR1 CBLL1 CBX4 CCDC12 CCDC137 CCDC43
CCDC51 CD2BP2 CDK5RAP3 CDK6 CENPO CENPP CENPQ CENPU CENPX CEP131 CEP135 CEP152 CEP295 CEP44 CEP57 CEP97 CHMP1A CIMIP2A CIT CLCC1 CLUH CMC1 CNOT2 CNOT7 CNOT9
COA5 COASY COG2 COQ10B COX10 COX11 COX19 COX4I1 COX5B COX6B1 COX6C COXFA4 CRYGD CS CSDE1 CSH2 CSTF2 CTC1 CTDNEP1 CTDSPL2 CUL2 CWC25 CWF19L1 CXXC1 CYB5R4
CYRIB CZIB DCTN1 DDA1 DDX1 DHODH DHX30 DHX40 DIDO1 DMRTB1 DNAJA1 DNLZ DRG1 DUS1L E2F1 EAF1 EDF1 EEF1A1 EFCAB3 EFHD2 EFR3A EIF4H ELAVL1 ELL2 EMID1
ENDOV ENO1 ENPP7 ERI1 ERICH4 EXOC2 EXOC4 FAAP100 FARS2 FASN FBLIM1 FGF19 FKBPL FOXD4L5 FSCN2 GCGR GCN1 GDF1 GFM1 GLRX3 GMNN GNL1 GOLGA6B GOLGA8M GOLGA8N
GOLT1B GON4L GOT2 GRAP GRK2 GRSF1 GSTT2B H2AC25 H2AC7 H2AC8 H2BC26 H2BC3 H3C11 H3C4 HAPSTR1 HEATR6 HEMK2 HEXIM1 HIGD2A HIKESHI HLA-C HNRNPD HNRNPF HNRNPR HOXD13
HOXD9 HSD17B10 HSPA13 HSPA6 HUS1 ICE2 IER3IP1 IMPDH2 INTS4 IRF2BP2 IST1 ITPA JMJD6 KAT2A KATNB1 KCNJ9 KDM8 KEAP1 KIF14 KLF5 KLHDC8A KNTC1 KRAS KRT8 KRTAP10-9
KRTAP21-1 KRTAP4-3 KRTAP5-3 KRTAP9-6 LCE1F LCE2C LENG8 LGALS3BP LLPH LMTK1 LRRC37A2 LRRC37A3 LRRC45 LST1 MAFG MAP1LC3B MAPRE1 MARCHF9 MAST2 MATN1 MCMBP MCPH1 MCRIP1 MDH2 MED19
MED7 MEMO1 METTL1 METTL23 MFSD11 MORC2 MRGPRX3 MRPL12 MRPL15 MRPL16 MRPL17 MRPL18 MRPL19 MRPL23 MRPL28 MRPL3 MRPL42 MRPL46 MRPL50 MRPL51 MRPL54 MRPL9 MRPS25 MRPS28 MRPS31
MRPS6 MT1HL1 MT1X MT2A MTERF3 MXRA7 MYBL2 MYO18A MZT2A NACA2 NASP NCOA4 NCOR1 NDE1 NDUFA5 NDUFA8 NDUFB1 NDUFB11 NDUFB5 NDUFS1 NDUFS2 NDUFV1 NF2 NFE2L3 NFKBIE
NFRKB NOA1 NOTUM NPB NPEPPS NPM1 NPTX1 NRDC NSUN5 NXT1 OR10C1 OR10H2 OR1E2 OR4N2 OR52N2 OR9Q1 OSBPL7 OST4 OXLD1 P4HB PARS2 PATZ1 PCNT PCNX3 PCYT2
PDCD6IP PDE12 PDE6G PDPR PFDN4 PGP PHF12 PHGR1 PIGC PLA2G3 PLEKHM1 PNKP POC1A POLR1G POLR2M POT1 PPA2 PPME1 PPP1R27 PPP1R35 PPP2R2A PPP4R3A PPP6R3 PRCC PRDM10
PRKRIP1 PRORP PRRC2A PSMG1 PTCD1 PTGES3 PTK2 PTMS PTP4A1 PTPRF PTTG1 PYURF QRICH1 RAB18 RAB35 RAC3 RARS2 RASA4 RASL10A RASSF5 RBFOX3 RBM12 RBM15 RCC1L REV3L
RHBDF1 RHBDF2 RIF1 RNASEK RNF11 RNF168 RNF181 RNF212B RNF217 RNF40 ROPN1 RPL13A RPL15 RPL21 RPL23A RPL35A RPL36A RPL6 RPL7L1 RPP25L RPRD1B RPRD2 RPS10 RPS2 RPS6KA4
RPSA RRN3 RSRC2 RTRAF RTTN SCYL1 SDHB SEPTIN9 SETD5 SHLD2 SIGLEC11 SLC25A1 SLC25A10 SLC30A9 SLC4A7 SMARCA4 SMG1 SMIM3 SNRPD3 SOCS5 SOX9 SPAG9 SPATA31A7 SPICE1 SPINT1
SPRR1B SSBP3 STAG2 STAMBP STEEP1 STIP1 STN1 STUB1 STX4 STXBP3 TACC3 TAX1BP3 TBC1D10C TBL1XR1 TCERG1 TDP2 TEFM TEN1 TEPSIN THAP5 THOC6 TIMM17A TIPRL TKT TMA7
TMEM167A TMX2 TNPO1 TOX4 TPRKB TRMT10C TROAP TSFM TTLL5 TUBB4B TUBD1 TUBE1 TUFM TXNRD1 UBA5 UBE2K UBE2O UBE2S UBE2V1 UBFD1 UBR5 UCHL5 UFC1 UFL1 UFM1
UQCRB UQCRQ USE1 USP15 USP18 UTP14A UXS1 VMA21 VPS4A VPS4B VPS52 VTA1 VTCN1 WAC WDR36 WDR4 WDR70 XPR1 YIPF5 YPEL3 YTHDF2 YWHAZ ZACN ZC3H13 ZDHHC11
ZKSCAN5 ZNF143 ZNF236 ZNF593 ZNF658 ZRANB2
